Gene set: Xeroderma Pigmentosum
Species: Homo sapiens
Database: Enrichr library GeDiPNet 2023
Set type: genes associated with a disease
Resource: http://gedipnet.bicnirrh.res.in/

Genes (11):
- BIVM-ERCC5 (BIVM-ERCC5 readthrough)
- GTPBP2 (GTP binding protein 2)
- XPC (XPC complex subunit, DNA damage recognition and repair factor)
- ERCC5 (ERCC excision repair 5, endonuclease)
- ERCC2 (ERCC excision repair 2, TFIIH core complex helicase subunit)
- DDB2 (damage specific DNA binding protein 2)
- XPA (XPA, DNA damage recognition and repair factor)
- ERCC4 (ERCC excision repair 4, endonuclease catalytic subunit)
- ERCC1 (ERCC excision repair 1, endonuclease non-catalytic subunit)
- POLH (DNA polymerase eta)
- ERCC3 (ERCC excision repair 3, TFIIH core complex helicase subunit)
